Cappaa
Caenorhabditis elegans, WormBase anatomy annotations

embryonic cell

Identifier: WBbt:0006604
Parent terms: is a embryonic cell

Genes expressed here (5):
- attf-4 (AT hook-containing protein attf-4): WBPaper00040986
- hcp-3 (Histone H3-like centromeric protein hcp-3): uncertain, WBPaper00005281
- mab-5 (Homeobox protein mab-5): WBPaper00040986
- pal-1 (Homeobox protein pal-1): WBPaper00004499
- R144.3 (C2H2-type domain-containing protein): WBPaper00040986
